# HGF (hepatocyte growth factor)

Organism: Homo sapiens
Source: LncTarD

Positively regulated targets (1):
- H19 (H19 imprinted maternally expressed transcript): Breast cancer, transcriptional regulation, cell migration(+);morphogenesis(+); PMID 11969291
